Set: medial habenular nucleus, right
Species: Homo sapiens
Database: Harmonizome dataset Allen Brain Atlas Adult Human Brain Tissue Gene Expression Profiles
Set type: tissue
Association: gene-tissue associations by differential expression of gene across tissues
Measurement: gene expression by microarray

High expression (1644):
H2BC26 TSPAN19 TGFB1I1 CCL19 ZNRF3 OGFRL1 FER CDC26 DBI H2BC6 H2BC7 H2BC13 PAX4 CLU CLNS1A STARD7 TMEM170A TMOD3 H2BC3 ZNF275 H2BC17 VEGFC ZNF790 NEBL IGHG4
SFRP2 PRKD1 SORD H2BC9 DNAJC15 ITGBL1 CD48 H2BC14 CEP63 RNASE4 FGD6 HEXA-AS1 GSTM5 H2BC4 MTRES1 AHNAK TBCEL SLC7A2 CASP6 VCF2 OSGIN2 ARRDC4 PALLD CYBRD1 NCBP2
MIB1 H2AC17 OTX1 RAB29 PLSCR4 DSC2 ZCCHC9 TFG LOC442113 SAA2 CPAMD8 H2AC20 LOC100131294 IL17RB HNMT PRKD3 ANGPT1 TUBB1 NBN PPP1R13L PAXIP1-AS2 CHI3L2 ZNF252P CYP2C8 BCKDHB
LOC728024 CDK2AP1 MASP1 H4C4 DEMA1 SELENOK SLC6A13 ADNP PGRMC2 OPHN1 RAB23 H2AC13 H3C4 MYOZ1 H2BC11 H2BC10 SCT CTSH DDX42 TMEM74 ZHX1 CFI LIX1 PRRX1 RNF19A
ARL6IP6 KLHL6 RABL3 TJP2 ITGA6 GALNT15 WLS GPR137B PCDHGA12 SCUBE2 MRPL19 CHPT1 FBXO8 MRO MANEA ASF1A ZFAND6 ANKRD35 MYH15 PTPN11 AQP4 POLR3GL SLC24A5 ZNF558 BZW1
TFEC TMEM69 SMIM30 RNF20 CD81 OR2A9P CLEC2D CST3 NAP1L6P TSPAN3 ZEB1 SMOC1 SPX SORBS1 ZMYND11 EMP3 RAP2C SNORC YBX1 CDC42EP4 SPINK2 GAN RAB30 HNRNPH2 SCP2
H2AC11 METTL14 ROCK1 PHGDH MGST1 BCL10 MIPOL1 GZMA PTPRZ1 MTARC1 STON1 ZNF438 ASCL1 DDAH1 CXCR4 PNRC2 GOLPH3 SOCS4 HAUS1 NEK7 CCDC163 BCAN H3C10 HSF2BP BROX
CCDC80 ATF7IP TPT1P9 CCL5 F3 CD69 CDV3 CBX1 CTSO PYGO1 FBXO2 STX8 ETFBKMT SLC22A3 SAA1 MARCO H2AC12 RAB13 ACSS3 FTO H2AB1 STON2 COPZ2 ZNF570 CLEC17A
SNX2 COA5 TAB2 DOCK7 GFAP H3C7 ALG10 GSTM4 CT45A6 JAKMIP2 PNRC1 TLR3 GNG10 DTNA FERMT2 TRIM34 SLC14A1 RNF182 CST5 SYCE1L GSTM1 ZNF483 GNG8 F13A1 RBP1
CYP1B1 PCDHB4 FAM167A PALS2 TSPAN13 TFDP1 MCCC2 CASP7 CDC14A C2orf76 SERPINA3 VPS8 H4C8 GSTM3 CLDN23 ST13P1 CYP3A7 PLCG2 IL17RD PPT1 GNS CEP112 COL9A1 TAF9B C3orf70
ZFAND5 RBM6 NES AMOT COL8A2 CYP39A1 RPGRIP1 GTF2F2 CSRP2 LCK H3C2 ACADM CAPN8 FREM1 SLC22A13 NOTCH2 CLPX GPR75 TXNDC12 FAM8A1 CBX5 JAM2 GOLM1 ESF1 OSBPL11
PRTG HSPB8 RNU12-2P SYNM STIMATE THNSL2 ZNF383 WEE1 AHCYL1 IL1R1 ZMPSTE24 ZNF33A PGGT1B VAV3 HBD TMEM216 H2AZ2 H2AC15 AMIGO2 ZNF621 TAF1A GPX8 DUXA BBS2 NSMCE1
PLAC9 MCUB ARHGAP12 ARPIN CARD8 ULK4P3 NWD2 TCEAL9 SNORD14E PTPMT1 ENTREP1 ZNF239 SLC22A4 ZNF211 CMTM4 PAPOLA MMAA GASK1B TLR2 GALR1 MATN2 ZMYM4 C4A KLHL9 PLCH1
GJA1 PABPC1 CTSK COL3A1 GOLM2 DDR2 EEF1A1P12 ARHGAP5 PLAAT4 MT1E ADIPOR1 PLCD1 EBAG9 MRPS28 GABARAP ADCYAP1R1 TRMO UFC1 IGHG2 ZNF880 NOTCH2NLA TMSB15A GSTM2P1 TSKU H2AC21
ZNF805 PSAT1 H3C8 GRAMD2B PDLIM4 ESD LPAR4 SELENBP1 GMPR ZFR RLIM IL7 OR4C12 ANKRD13C-DT ZNF106 EEF1A1P24 YIPF4 SLC18B1 AGPAT5 PTTG1IP ATP13A4 FCGBP BORCS7 KCNK17 BBS12
KCTD8 RFX4 NOX5 LOC401777 TST TFDP3 IL4R PFKFB2 FIBIN C7orf25 RAB40A STAG1 PTPRC LENG9 SLC39A12 DCLK2 AK3 TIMP1 IL6ST SLC30A5 F5 MCM3 CP BAMBI SNTB1
GPR183 C1orf53 ANO10 ZNF492 TPPP3 ABHD4 SMAD5 TGFBR3 TP53I11 PON2 GABBR1 BCL2L11 ANTXR1 MT1F TMX1 SDE2 ECM2 TPH1 ADIG PRELP LPAR3 HACD4 HIPK3 SYNJ2BP SLC38A6
CHRNB3 YES1 ZNF512 SYT15 GYG2 CSNK1D CNNM2 H3C13 MGP TMEM243 IPO8 OARD1 ASPN CCL2 LAMA4 EFEMP2 AQP5 DNAJC3 NUPR1 FCGR2B CPED1 CHRM4 MAX SUGCT NADK2
TOM1L1 CIMIP5 TLR6 OCLN H2AC7 OR2C1 HADH COXFA4L3 NWD1 GNLY PROM1 CCNG1 CMPK1 SERPINE2 PLEKHF2 PIPOX EXOSC3 STOM CNN3 TIGD7 LRP1 ICAM1 APPL2 ZNF181 SSPN
CETN3 DIAPH3 LTBP1 CD44 COX20 NAA50 SNX5 PDPN RIMKLB H2AB2 SFRP4 RCBTB2 GAB3 PSMG2 OLFML1 SLC5A3 LOC79160 MTNAP1 DNAJC1 LIG4 PI4K2B EAF2 POGLUT3 GPR4 MOB1A
APOL1 ZCRB1 FBXL3 GSTCD ID4 PLA2G12A PRSS12 ELAC1 ITPRID2 SNX19 ADGRA3 CDH2 SLC25A33 CMC4 RRAS2 ITGB8 CASC2 AEBP1 ACSS1 JUN PCDHB13 APLNR HAUS4 DMGDH RIIAD1
SAMD13 INTS2 PRKG1 LRRC55 GZMH ZNF334 ABCC4 C1S G3BP1 CWC15 DUS4L LOC727799 KDM1B ARHGAP15 ANG LINC00471 PLCD3 ZFP62 PFDN5 KCNA6 SUCO SDHAF3 ZNF840P ZNF404 ZNF33B
PHOSPHO2 KANK1 HSD17B14 NHLH2 CSTB TMEM47 ZNF608 LIFR CDKL4 TMEFF1 MTTP S100B RAB11FIP1 CLK1 IFT20 SAMD9 SBSPON TPTEP1 CFAP126 CCR5 FBLN1 CYP4F11 CD38 ERLIN2 CHRND
SRGAP1 TOR1AIP1 HMGN3 ZNF214 NXN CORO1C ITPR2 LARP7 SULT1C4 ZNF711 PCDHB5 CDC73 BANK1 TRIM5 SRSF9 GDPD2 PSMC3IP TMED10 CLXN NEDD1 STAT5B APOM LOC100133211 MS4A6A FIRRM
OR52N4 S100A16 LOC100129034 PAWR MFAP3L UBR5 DAP SEC61B ADCYAP1 P3H2 DNAL1 TRPM3 ZFP36L1 SLC7A11 GOLIM4 GTF2I APOBEC3G MSTN MUSK ANXA1 PCOLCE2 CMTM3 BMPR1B CDCA7 RB1
GINS4 NUP37 PCSK2 LRRC9 RASSF9 FBXL13 AGT CFDP1 CASC15 SYNPO2 CFAP299 CRISPLD1 FBXO15 CABCOCO1 MYLK3 CFAP47 SPATA4 NEK4 CFAP53 DNAH3 E2F7 LOX SPAG16 EFHB PPP1R42
IQGAP2 DYNLRB2 OTOS SPATS1 LRP2BP TTC29 TMEM67 IQUB DNAAF19 WEE2-AS1 CLYBL DNAH9 ZMAT1 CAPS ZBTB37 ENKUR TASOR SERPINI2 LCA5L FBXW10 ZMYND12 IQCK CHRFAM7A TOGARAM2 CYP4F12
TCTN2 TNFRSF11B FGF2 ODF2L MOCS2 PGGHG CCDC39 RARRES2 ERCC6 C10orf105 ITGB4 MOB3A ACADL CDNF IFT70B KCNE3 FADS1 CFAP210 IFT38 NEK1 NXT2 EGFR SLC15A2 OGN GALNT3
BNIP2 CTNND2 AK8 H2BC12 ADIRF WWTR1 FSD1L COX16 PIGA FAM216B TGIF1 CETN2 POLR2J DNAH12 SMIM15 MTM1 MIR1915HG SLPI TMEM254 RECQL DECR1 SPRTN VIM ULK4 CDC16
BAGE4 STXBP4 C1R TMEM220 FDXACB1 ZNF701 EFEMP1 ANKRD45 ZNF772 LINC00310 SAXO2 SLC35F5 NMI WDR49 RHOA ODAD2 NUF2 KAT6B C6orf52 SEPTIN11 GTF2IP1 PLEC TSPAN6 DRC3 FREM2
LOC344593 ABCC9 C9orf43 TMEM68 GRSF1 ANTXR2 ASAH1 PSMA7 B2M DAW1 DHX40 ADORA2B PRDX6 LOC100289361 C19orf44 PIH1D2 TRAM2-AS1 ARHGEF26 SGCE UBE2Q2 LOC400750 GPR139 RSPH1 TMEM218 LOC646719
DRC2 PTGR1 MMP14 PBDC1 NAV2 GNPAT PTAR1 ANKHD1-EIF4EBP3 H3C1 TDRD3 COL1A2 SLC24A1 CCDC81 PARD3B CCDC121 RBM43 ZNF485 CD2 PLCE1 H4C11 PDIA3P1 PTER BBOX1 HHAT LOC646517
BBS9 DRC11 DR1 CCDC17 SOX2 MFAP4 CEBPG KLHL14 ARHGAP42 PEX2 CFAP300 ADAMTSL3 S100A2 LHX9 TXLNB ST14 GORAB ADHFE1 ZNF780B RFX2 TNFRSF19 STPG2 PLGRKT ZSCAN23 TRIL
CD109 TAF1B ZNF285 MRPL3 MIR99AHG SGPP1 DRC12 PLA2G4A LYPLAL1 PPIB DMC1 GPR15 ZNF19 DHFR CUTC IFT88 IDNK S100A4 EOGT WDR19 RP2 LINC01249 RPN2 HMGN5 SLC2A10
GIMAP2 ST6GALNAC3 HSPA1A PDZRN4 CTSLP6 ADGRG6 PRCP TM9SF3 CFAP58 RNASE6 AK7 INTU CFAP52 CEP19 ERI1 VASN CEP135 PLEKHA4 LRRIQ1 FAM74A1 SLC16A4 ACY3 ST13P18 FOS MORN5
H2BC8 GRTP1 EMC2 PTGES3 COPS2 DARS1 TNC MAGEB2 C8orf88 DNAI3 SRP9 SLC25A30 C1QTNF8 SSBP2 TXNRD3 XRCC4 GLIPR1L2 SMAD9 FYN DARS2 RASL12 CFAP221 NCKAP1L SREK1 DYNLT5
IFT70A GSTP1 FAM111A KIAA0825 DNAAF3 STK33 SLC25A5-AS1 MXRA8 PIK3CA ZNF23 H2BC15 TMEM232 HEATR5A HSDL2-AS1 PCDHGA9 UBXN10 PIM1 ZNF717 MRE11 NECAP2 ITGAL FSTL1 FAT1 GLIS3 TEX9
SRY CFAP206 PPARA HMGB1P1 SOX9 ECRG4 CAPSL THADA CFAP44 PTPN21 SLFN5 LRRC46 NFATC2 KMT2A PLOD2 SPAG6 CRLS1 DCDC1 DCDC2 CCDC30 RAB9A NEK11 ZNF473CR FANK1 SERPING1
EFCAB6 ST6GALNAC2 IFT56 EFHC2 CCDC170 BBOF1 ODAD4 POU4F1 RIBC1 EFHC1 DNAI4 STMND1 LRRC34 NUP62CL FLACC1 CIMIP6 MLF1 MDH1B AQP4-AS1 CC2D2A CCDC146 DRC9 CFAP96 CFAP70 TMEM231
PPIL6 CFAP43 SPA17 CFAP69 SPEF2 RPGR DRC10 ARMC2 DNAI7 NPHP1 PLTP AK1 HTATSF1 VMA21 RSPH4A COLEC12 CFAP251 DLEC1 FOLR1 DNAAF11 DNAI1 MINDY4 LCA5 ABCD3 TIGD4
CGNL1 EPHX2 TSPAN33 GNA13 ODAD3 SLC60A2 CEP83 RDH10 TMEM135 RHOC VWA3A RSPH10B WDR35 DNAH6 DNAH2 CFAP161 FBXO30 CCDC102A NKAPP1 DNALI1 RPE RGMB FHAD1 DYNC2H1 ZMYND10
CTPS2 DDX5 ACE2 TOB1 ROPN1L ZNF260 SAXO4 DRC8 DYDC2 SPMIP6 RO60 HYDIN ZNF474 DUT BTBD8 CFAP418 NFXL1 ABITRAM MEIS3P1 ZFP3 CHDH SAMD11 BBIP1 HSPA1B NMB
RSPH14 ENAH PHEX BHMT2 ZNF396 TMEM123 TM4SF1 TGFB2 CFAP92 SGCB DNAH5 TOP1P1 CCDC191 NFATC1 ZBBX CIMAP3 APCDD1 IFT81 CRIP1 FAM124B PTGR2 MAD2L1 SMOX WDR5B SRI
QSER1 ZNF606 ENO4 CD302 SLC30A1 VSTM2B PARD3 CHST14 RNF180 SPATA33 C16orf46 WFDC3 TCEA3 PAMR1 VENTX STX17 HLA-E CEACAM22P HLA-G CCDC40 SNTA1 SMO KMT2C GBA3 DNAAF8
PCDHB11 FBXO36 GSC2 TMED5 MTARC2 TWSG1 PDLIM5 TET2 GPM6B B3GNT5 ATP6V0E1 GTF2E1 IRAK1BP1 MNS1 CDKL3 GON7 HNRNPF C20orf96 DNAH7 SESN1 ABCB7 NT5C2 GATM GUSBP2 AIM2
LPXN PDIA3 SLC66A3 IL1B CXCL2 PDP2 ACACB ZFP36L2 FGGY A4GALT MLC1 HBE1 SPACA9 COL8A1 CFAP276 EID3 CPSF7 RFTN2 IFI27L1 GRAMD1C PRSS45P CLIC3 SEC14L2 CD99 LRRC23
LGALS3 CCDC89 MS4A6E FICD STEEP1 ANGPTL1 ACBD5 NSL1 OFD1 EFCAB3 PHYHD1 HES1 TSNAXIP1 DNAAF1 ZNF100 LINC00663 ITGA2 VSX1 TAS2R20 IMPG1 ZNF808 RGS22 IFI27L2 C19orf18 PPP4R1
ZC2HC1C HLA-H ALDH7A1 PRTFDC1 HSD17B8 FZD6 CCNT1 FANCF ZHX2 SYTL4 SPAG8 BMPR1A DAD1 SHKBP1 DYNC2I2 SAPCD1 MYO7A CYP7B1 IRX2-DT CYB5D1 CTNNB1 FOXJ1 DDX60 CFAP73 CCDC8
NHLRC4 ERBB2 MSX1 TEKT2 SAXO6 YTHDF3 SDC2 SP3 IFT54 C1GALT1C1 MORN2 PRDX1 CES5A TMEM234 NUP43 SCGB1D1 SLC6A16 RBM17 FPGT GINM1 NBPF7P FTSJ3 EYA4 PON3 TTC21A
PACRG GABPA AGBL1 GTF2IRD2P1 LAMB2 PPP2R1B N4BP2L2 MYCBP SNED1 TNFRSF1A UBXN2A SMA4 MTHFD2L C5 CFAP90 UBXN4 DDX3Y CRYBG1 TSGA10 TAF1 RIN2 ATG12 PTGDR LYPD2 CGB5
CCDC125 ZNF619 TTPA NGRN UPF2 C8orf34 RBBP4P1 ZFAND3 CMTM6 AKR7A3 MAP4K1 POU2AF3 SGMS2 OSMR CYBA GRHL3 ARMH1 FRS2 DENND2B ERAP1 YBX3 KIF9 KLF12 LOC732272 RNF32
POT1 MICALL2 VIPR2 FIP1L1 FCGR2A MAT1A MARVELD2 NPHP3 B3GAT2 KIF27 EGLN1 CPNE3 BMP2K KRT7 RFX3 PIERCE1 NONO ROR2 LRRC17 MFSD8 CD163 DNAAF5 XPNPEP3 PSMB10 ALDH3A1
UBAP1L CTAGE15 SCAF11 PPP4R2 IL20RA AKNA TRIM8 MEIG1 LRIG3 HAT1 CCDC7 COL6A2 PLP2 DNAH14 YAP1 PCDHGA3 HKDC1 USP46 MFRP KCNE1 H1-4 PBLD HORMAD2 WARS2 RSRP1
MMP28 MYCBPAP LRTOMT GUCY1A1 PRORP RNPC3 IKZF4 PLEKHA7 LOC341378 ZNF572 IL33 HSPA5 IFRD1 CTSS CAB39L DNAJC10 CYTIP COL21A1 CD58 BAGE3 FOXM1 MAPK8 C6orf118 KLF4 FLJ45248
TMED7 TCTN1 CCDC181 CLIC6 PAIP1 MDFIC FAS FAM107A TMBIM6 ALDH9A1 CLDN4 BRINP3 CLIC4 MAMDC2 PAICS NAGA RNF43 ZNF658 PFN4 GBP3 UFSP2 DYNLT1 SS18 WWOX DSE
ACP6 PTGER1 IGFBP5 METRN GGH FADS2 ZNF846 ZNF20 LINC01144 KRT10-AS1 ELN QNG1 LOC100132306 MYOF DYRK4 MAPK15 CEP162 PTRH1 ABCD1 RREB1 CLGN ODC1 INTS12 HMGN2P15 TMEM238
TMEM107 CCDC13 TTC39C IK COL1A1 SPHK1 GBP1 NFE2L2 YIF1A PLXNC1 ZNRF2 MOV10 FGF14-AS2 RUFY1 WT1-AS OR4K1 MACF1 ZNF391 DYNC2LI1 HLA-B GGPS1 THSD7B RAB8A POTEI SNX31
ZNF311 PABPC3 LRATD2 CCDC148 LARP4 GLT8D1 AKAP19 PCDHB16 MOB1B BCO2 ZNF302 SLFN11 TAS2R4 GLB1L ELOVL2 NDRG2 CRNKL1 RIPK2 CASP9 H4C14 VANGL2 CAPZA1 TEAD1 CAT HBP1
C10orf67 PABPC4L UPF3A PCDHGB2 PIR JHY TMEM106B PPIC RAP1A OR2M5 IZUMO2 EOLA2-DT CD27 SRBD1 IDH1 ELANE GXYLT1 CLCC1 MEGF6 PCNX4 ADCY8 MGC16275 ZNF81 TWF1 HDHD2
KLHDC4 MED14 FAM209A ANGPT2 MARCHF7 SCARA3 TUBD1 GALC MT1H SPATA24 C2orf92 FAAP24 CIMIP2C NDST4 HESX1 ANKFN1 LINC00847 TET1 CNOT1 PXDC1 ROBO3 SLC16A9 NIPBL CCDC196 SUCLG2
SLC25A21 GSG1 GPC4 PEX12 PSPH LIPJ SH3BGRL CRIPTO3 ST13P4 UBE2Q2P1 ASB9 CFAP91 TRDN NEK9 CALD1 CERS1 APOBEC3F HVCN1 AGA NSRP1 CRNDE PROS1 HIGD2A ASB15 CD74
IQCH SCARNA17 DDX4 ZNF264 FAM181B MAMSTR RSPRY1 SEC11C LRIG1 SRSF6 DICER1-AS1 GJA5 BMP2 C1QL1 LUM SERF1B OR2A20P PAXBP1 ENKD1 C22orf23 NME5 HBZ TRMT5 SBF2 BCCIP
DZIP3 ID1 PPP1R12B MPEG1 SCRN1 PDIA6 LATS1 PGRMC1 HLA-DQA1 KLHL27 CFAP184 KDELR2 VWF CNTRL ZNF735 BOC RNF135 PRKD2 DDR1 SLC19A4P PRODH SERPINB6 DRC1 IGFL2 CCDC78
PSENEN C1orf56 SLX4IP PLRG1 CLEC18B GUF1 GBP5 MYBPC1 GPC6 FLJ30901 ARHGAP5-AS1 UBE2R2 RFX1 H2BC5 FYTTD1 DDX59 PMS2P1 PCDHB8 EPHX1 BBX STMP1 VNN2 MSI2 OR2T5 RPS20
FBRSL1 LINC00467 TP53TG1 TPTE ERICH6 MXI1 BACH1 TTC14 GEM AGPAT3 SPIRE1 WRN ZNF594 SLC16A1 RIN3 SLC39A9 SCUBE1 LRRC27 TPTE2P3 PIRT DHFR2 FAM120A USP24 AMFR NCR2
JUND LEPROT METTL27 SFTPB C16orf54 NBPF8 ZNF423 FTL AGPAT2 DAAM1 MRPS6 DDX50 C1QBP C22orf31 RCAN1 PPCS SOD3 NUDT7 TOP1P2
